# leukocyte cell-cell adhesion

Organism: Homo sapiens
Source: miEAA, miRPathDB GO Biological process mature

microRNAs (29):
hsa-miR-1-3p, hsa-miR-106a-5p, hsa-miR-126-3p, hsa-miR-130a-3p, hsa-miR-133b, hsa-miR-146a-5p, hsa-miR-146b-5p, hsa-miR-155-5p, hsa-miR-187-3p, hsa-miR-199a-5p, hsa-miR-200a-3p, hsa-miR-200b-3p, hsa-miR-200c-3p, hsa-miR-205-5p, hsa-miR-21-5p, hsa-miR-214-3p, hsa-miR-22-3p, hsa-miR-221-3p, hsa-miR-3191-5p, hsa-miR-34a-5p, hsa-miR-34b-5p, hsa-miR-422a, hsa-miR-4670-5p, hsa-miR-503-3p, hsa-miR-582-5p,
hsa-miR-605-3p, hsa-miR-625-3p, hsa-miR-6755-3p, hsa-miR-9-5p
